Phenotype: impaired active avoidance behavior
Species: Mus musculus
Database: Mouse Genome Informatics, Mammalian Phenotype annotations of single-gene genotypes
Description: impaired ability to escape a hostile environment to actively avoid the unpleasant or punishing stimuli ( e.g. shock) previously encountered in this environment
Identifier: MP:0012293
Parent terms: is a abnormal active avoidance behavior; is a impaired avoidance learning behavior

Genes whose perturbation gives this phenotype (6):
- Wwc1 (WW, C2 and coiled-coil domain containing 1): Wwc1<tm1.1Arsc>/Wwc1<tm1.1Arsc> PMID:24117625
- Gripap1 (GRIP1 associated protein 1): Gripap1<tm1Rlh>/Gripap1<tm1Rlh> PMID:28285821
- Gpr88 (G-protein coupled receptor 88): Gpr88<tm1.1(cre/GFP)Rpa>/Gpr88<tm1.1(cre/GFP)Rpa> PMID:23064379
- Ntm (neurotrimin): Ntm<tm1Lex>/Ntm<tm1Lex> PMID:27693610
- Nfix (nuclear factor I/X): Nfix<tm1.1Rmg>/Nfix<+> PMID:30503862
- Cacng8 (calcium channel, voltage-dependent, gamma subunit 8): Cacng8<tm1Ran>/Cacng8<tm1Ran> PMID:34099816; Cacng8<tm1Ran>/Cacng8<+> PMID:34099816
